Relations of Homo sapiens AP2A1 in curated interaction databases, through Pathway Commons

AP2A1 interacts with AAGAB (IntAct/BioGRID) [PMID 26186194, 28514442, 31353312, 33961781]; AAK1 (IntAct/BioGRID) [PMID 25852190, 36736316]; AATK (IntAct/BioGRID) [PMID 35384245]; ABCB11 (BioGRID) [PMID 22262466]; ABCF1 (DIP) [PMID 26751641]; ABL1 (BioGRID) [PMID 19380743]; ACE2 (BioGRID) [PMID 34709727]; ACTB (IntAct/BioGRID) [PMID 26496610]; ADRB2 (BioGRID) [PMID 28388416]; AGO2 (BioGRID) [PMID 25681748]; AGR2 (BioGRID) [PMID 30575818]; AHCY (IntAct) [PMID 28877994]; ALG3 (HPRD) [PMID 16169070]; AMPH (IntAct/BioGRID) [PMID 12057195, 28514442, 33961781]; ANLN (IntAct/BioGRID) [PMID 26496610, 31586073]; AP1B1 (BioGRID) [PMID 26344197, 33961781]; AP1G1 (HPRD) [PMID 11331585]; AP2A2 (BioGRID) [PMID 22939629]; AP2B1 (BioGRID/HPRD) [PMID 11170396, 26344197, 33961781, 34079125, 35271311, 35831314]; AP2M1 (IntAct/BioGRID) [PMID 19380743, 24189400, 26186194, 26344197, 28514442, 33961781 and 1 more]; AP2S1 (IntAct/BioGRID/HPRD) [PMID 7593184, 26344197, 28514442, 31353312, 33961781, 35271311]; AP3D1 (HPRD) [PMID 11331585]; ARF6 (BioGRID) [PMID 16413285]; ARFGAP1 (IntAct/BioGRID) [PMID 28514442, 33961781]; ARIH1 (BioGRID) [PMID 27565346].
AP2A1 interacts with ARRB1 (BioGRID) [PMID 16709866]; ARRB2 (IntAct/BioGRID) [PMID 17620599, 32962859]; ARX (IntAct/BioGRID) [PMID 26496610]; ATG9A (IntAct/BioGRID) [PMID 24603492, 27587839]; ATP2A1 (BioGRID) [PMID 34079125]; BAP1 (BioGRID) [PMID 35446349]; BCR (IntAct/BioGRID) [PMID 32203420]; BIN1 (BioGRID/HPRD) [PMID 9182529, 9280305]; BIRC3 (BioGRID) [PMID 30948266]; BMI1 (IntAct/BioGRID) [PMID 34316702]; BMP2K (BioGRID) [PMID 36736316]; BMPR1A (BioGRID) [PMID 27684187]; BRCA1 (BioGRID) [PMID 21880590]; BRD3 (BioGRID) [PMID 30554943]; BRD7 (BioGRID) [PMID 30940648]; BRF1 (BioGRID) [PMID 30413534]; BSG (BioGRID) [PMID 34709727]; BTBD8 (BioGRID) [PMID 29262337]; BTF3 (BioGRID) [PMID 33644029]; C19orf53 (DIP) [PMID 26751641]; C9orf78 (BioGRID) [PMID 35241646]; CAPZA2 (IntAct/BioGRID) [PMID 26496610]; CCDC32 (BioGRID) [PMID 33961781]; CCNB1 (BioGRID/HPRD) [PMID 12775724, 35831314]; CD22 (BioGRID) [PMID 12646615].
AP2A1 interacts with CDC14A (BioGRID) [PMID 28675297]; CDK1 (HPRD) [PMID 12775724]; CEP128 (IntAct/BioGRID) [PMID 26638075]; CFAP97 (IntAct/BioGRID) [PMID 26496610]; CFTR (IntAct) [PMID 36012204]; CHD1 (DIP) [PMID 26751641]; CIT (BioGRID) [PMID 31586073]; CLDN2 (IntAct) [PMID 34964704]; CLINT1 (IntAct/BioGRID/HPRD) [PMID 12429846, 28514442, 33961781]; CLTA (BioGRID) [PMID 34079125, 35271311]; CLTB (IntAct/BioGRID) [PMID 26496610, 34079125, 35271311]; CLTC (IntAct/BioGRID/HPRD) [PMID 10336464, 26496610]; COPB2 (DIP) [PMID 26751641]; CPEB4 (BioGRID) [PMID 29395067]; CRK (IntAct/BioGRID) [PMID 19380743]; CTBP1 (IntAct) [PMID 31041561]; CTIF (BioGRID) [PMID 29395067]; CTTN (IntAct) [PMID 28877994]; CUL4B (BioGRID) [PMID 30945288]; CXCR2 (HPRD) [PMID 11170396]; DAB2 (BioGRID) [PMID 22323290]; DBN1 (IntAct/BioGRID) [PMID 26496610]; DCPS (BioGRID) [PMID 29478914]; DDRGK1 (BioGRID) [PMID 32807901]; DDX24 (DIP) [PMID 26751641].
AP2A1 interacts with DDX39B (BioGRID) [PMID 27684187]; DDX3X (BioGRID) [PMID 29395067]; DEK (HPRD) [PMID 12595566]; DERL1 (BioGRID) [PMID 34079125]; DHX9 (DIP) [PMID 26751641]; DIMT1 (BioGRID) [PMID 27684187]; DNAJC5 (IntAct/BioGRID) [PMID 29997244]; DNAJC6 (BioGRID) [PMID 28675297]; DNM1 (HPRD) [PMID 10336464]; DNM2 (HPRD) [PMID 16696976]; DPYSL2 (BioGRID) [PMID 12942088, 35831314]; DSCAM (IntAct) [PMID 35914814]; DUX4 (IntAct/BioGRID) [PMID 26816005]; DVL2 (BioGRID) [PMID 31340145, 36398662]; DYRK1A (BioGRID) [PMID 30773093]; E2F4 (BioGRID) [PMID 35253629]; EBAG9 (BioGRID) [PMID 34079125]; EFTUD2 (BioGRID) [PMID 28515276]; EGFR (IntAct/BioGRID) [PMID 7534311, 12577067, 20029029, 23956138, 24189400, 24797263 and 3 more]; EHD1 (BioGRID) [PMID 11423532]; EIF2B1 (BioGRID) [PMID 26344197]; EP300 (BioGRID) [PMID 33742100]; EPHA2 (BioGRID) [PMID 23874206]; EPN1 (BioGRID/HPRD) [PMID 9723620, 10764745, 12775724, 35831314]; EPS15 (IntAct/BioGRID/HPRD) [PMID 8662627, 9049247, 10764745, 10953014, 19380743, 35271311].
AP2A1 interacts with EPS15L1 (BioGRID) [PMID 33961781]; ERO1A (BioGRID) [PMID 35831314]; ESR1 (IntAct/BioGRID) [PMID 33731348, 34591612]; ESR2 (IntAct/BioGRID) [PMID 21182203, 29509190]; EZH2 (BioGRID) [PMID 36517590]; EZR (IntAct/BioGRID) [PMID 29568061]; FAM131B (BioGRID) [PMID 28514442]; FBXW7 (BioGRID) [PMID 36159747]; FCHO1 (IntAct/BioGRID) [PMID 28514442]; FCHO2 (IntAct) [PMID 21762413]; FGFR1 (IntAct/BioGRID) [PMID 35384245]; FGFR3 (IntAct/BioGRID) [PMID 35384245]; FLNA (IntAct/BioGRID) [PMID 26496610]; FN1 (IntAct/BioGRID) [PMID 19738201]; FURIN (BioGRID) [PMID 34709727]; FXR1 (BioGRID) [PMID 29395067]; GAK (IntAct/BioGRID) [PMID 26496610]; GATA4 (BioGRID) [PMID 35182466]; GHR (HPRD) [PMID 10551776]; GJB7 (IntAct/BioGRID) [PMID 28514442]; GOLM1 (IntAct) [PMID 27569582]; GPBP1L1 (IntAct/BioGRID) [PMID 28514442, 33961781]; GPR156 (IntAct/BioGRID) [PMID 28514442, 33961781]; GRB2 (IntAct/BioGRID) [PMID 12577067]; GRB7 (BioGRID) [PMID 34718347].
AP2A1 interacts with GRK5 (BioGRID) [PMID 22952844]; GTSE1 (IntAct/BioGRID) [PMID 26496610]; H2BC20P (IntAct/BioGRID) [PMID 30021884]; H4C1 (BioGRID) [PMID 30804502]; H4C11 (BioGRID) [PMID 30804502]; H4C12 (BioGRID) [PMID 30804502]; H4C13 (BioGRID) [PMID 30804502]; H4C14 (BioGRID) [PMID 30804502]; H4C15 (BioGRID) [PMID 30804502]; H4C16 (BioGRID) [PMID 30804502]; H4C2 (BioGRID) [PMID 30804502]; H4C3 (BioGRID) [PMID 30804502]; H4C4 (BioGRID) [PMID 30804502]; H4C5 (BioGRID) [PMID 30804502]; H4C6 (BioGRID) [PMID 30804502]; H4C8 (BioGRID) [PMID 30804502]; H4C9 (BioGRID) [PMID 30804502]; HDAC6 (BioGRID) [PMID 35676659]; HEXIM1 (BioGRID) [PMID 29845934]; HIP1 (IntAct/BioGRID/HPRD) [PMID 11517213, 11532990]; HNF4A (BIND) [PMID 14988562]; HNRNPA2B1 (BioGRID) [PMID 35271311]; HNRNPU (BioGRID) [PMID 35831314]; HSCB (IntAct/BioGRID) [PMID 28380382]; HSPA8 (BioGRID) [PMID 32687490].
AP2A1 interacts with IFITM1 (BioGRID) [PMID 34709727]; IFITM3 (BioGRID) [PMID 34709727]; IGF2BP3 (BioGRID) [PMID 35031058]; INSYN1 (BioGRID) [PMID 33961781]; INTS4 (IntAct/BioGRID) [PMID 28514442, 33961781]; IQGAP1 (IntAct/BioGRID) [PMID 26496610]; ISG15 (BioGRID) [PMID 33024031]; ITGA4 (BioGRID) [PMID 22623428]; ITSN1 (IntAct/BioGRID/HPRD) [PMID 10336464, 28484035, 32203420]; JUN (IntAct) [PMID 25609649]; KCTD15 (BioGRID) [PMID 29665387]; KDM1A (IntAct/DIP) [PMID 26751641]; KIF14 (BioGRID) [PMID 31586073]; KIF20A (BioGRID) [PMID 31586073]; KIF23 (BioGRID) [PMID 31586073]; KIF2A (DIP) [PMID 26751641]; L1CAM (BioGRID) [PMID 12942088]; L1TD1 (IntAct) [PMID 25702638]; LAMP1 (BioGRID) [PMID 34079125]; LAMP2 (BioGRID) [PMID 34079125]; LAMTOR1 (BioGRID) [PMID 34079125]; LCK (BioGRID) [PMID 34079125]; LIMA1 (IntAct/BioGRID) [PMID 26496610]; LMBR1L (BioGRID) [PMID 31073040]; LNX1 (BioGRID) [PMID 29121065].
AP2A1 interacts with LRFN4 (BioGRID) [PMID 26186194]; LRPAP1 (BioGRID) [PMID 35831314]; LSR (IntAct/BioGRID) [PMID 28514442]; LYRM7 (BioGRID) [PMID 35831314]; MAP1LC3A (IntAct/BioGRID) [PMID 20562859, 24067654]; MAP1LC3B (IntAct/BioGRID) [PMID 33545068, 34964704]; MAP3K9 (IntAct/BioGRID) [PMID 32707033]; MAPT (IntAct) [PMID 35063084]; MAT2B (BioGRID) [PMID 35831314]; MCM2 (BioGRID) [PMID 25963833]; MEA1 (BioGRID) [PMID 33961781]; MED23 (IntAct/BioGRID) [PMID 25281560]; MED4 (IntAct/BioGRID) [PMID 25281560]; METTL14 (BioGRID) [PMID 36597993]; MEX3B (BioGRID) [PMID 29395067]; MEX3C (BioGRID) [PMID 26471122, 28982131, 32460013]; MIB1 (BioGRID) [PMID 31462741]; MMS19 (BioGRID) [PMID 22678362]; MTDH (IntAct/BioGRID) [PMID 22199357, 34591612]; MTHFD1 (DIP) [PMID 26751641]; MTMR4 (BioGRID) [PMID 28675297]; MYC (IntAct/BioGRID) [PMID 17353931, 29467282, 35013218]; MYH9 (IntAct/BioGRID) [PMID 26496610]; MYO18A (IntAct/BioGRID) [PMID 26496610]; MYO19 (IntAct/BioGRID) [PMID 26496610].
AP2A1 interacts with MYO5C (IntAct/BioGRID) [PMID 26496610]; MYO6 (BioGRID) [PMID 11447109, 26950368]; NAGPA (BioGRID/HPRD) [PMID 11723124]; NAPA (IntAct) [PMID 28877994]; NAPG (IntAct) [PMID 28877994]; NECAP1 (BioGRID) [PMID 35271311]; NECAP2 (IntAct/BioGRID) [PMID 26186194, 28514442, 33961781, 35271311]; NIPSNAP2 (DIP) [PMID 26751641]; NKAPD1 (IntAct/BioGRID) [PMID 28514442]; NR2C2 (BioGRID) [PMID 30463901]; NRP1 (BioGRID) [PMID 34709727]; NTRK1 (BioGRID) [PMID 25921289]; NUDCD1 (IntAct) [PMID 29021621]; NUMB (IntAct/BioGRID/HPRD) [PMID 12775724, 12942088, 17203073, 23211419]; NUP50 (BioGRID) [PMID 35831314]; NUPR1 (BioGRID) [PMID 32780723]; NUTF2 (BioGRID) [PMID 26344197]; OBSL1 (BioGRID) [PMID 24711643]; OCRL (IntAct/BioGRID) [PMID 25107275, 27173435, 28514442, 33961781]; PACS1 (HPRD) [PMID 11331585]; PARP1 (BioGRID) [PMID 35013556]; PATL1 (BioGRID) [PMID 29395067]; PDLIM7 (IntAct/BioGRID) [PMID 26496610]; PHGDH (IntAct) [PMID 28877994]; PICALM (IntAct/BioGRID/HPRD) [PMID 10436022, 22939629, 28514442, 33961781].
AP2A1 interacts with PIN1 (BioGRID) [PMID 16055720]; PLCB4 (DIP) [PMID 26751641]; PLEKHA2 (BioGRID) [PMID 19786618]; PLEKHA4 (BioGRID) [PMID 31091453]; PLEKHA7 (IntAct) [PMID 28877994]; PPM1H (BioGRID) [PMID 35831314]; PPP1CB (IntAct/BioGRID) [PMID 26496610]; PPP1CC (IntAct/BioGRID) [PMID 26496610]; PPP6R2 (IntAct/BioGRID) [PMID 28514442]; PPP6R3 (BioGRID) [PMID 24255178]; PRC1 (BioGRID) [PMID 31586073]; PRDX1 (DIP) [PMID 26751641]; PRKN (BioGRID) [PMID 35256949, 35509820]; PRNP (IntAct/BioGRID) [PMID 29791485]; PTPN23 (BioGRID) [PMID 34761192]; RAB11FIP2 (BioGRID) [PMID 12364336]; RAF1 (BioGRID) [PMID 36244648]; RALBP1 (IntAct/BioGRID/HPRD) [PMID 10764745, 12775724, 28514442, 31980649, 35271311, 35831314]; RC3H1 (BioGRID) [PMID 30209976]; RC3H2 (BioGRID) [PMID 30209976]; RECQL4 (BioGRID) [PMID 29229926]; REPS1 (IntAct/BioGRID) [PMID 28514442]; REPS2 (BioGRID/HPRD) [PMID 10764745, 12775724]; RHOG (IntAct) [PMID 33513601]; RICTOR (BioGRID) [PMID 35973513].
AP2A1 interacts with RIT1 (IntAct) [PMID 16169070]; RNF11 (BioGRID) [PMID 23751493]; RNF4 (BioGRID) [PMID 29180619]; RNF8 (BioGRID) [PMID 35831895]; RNPS1 (IntAct/BioGRID) [PMID 17353931, 33961781]; RPA1 (BioGRID) [PMID 24332808]; RPA2 (BioGRID) [PMID 24332808]; RPA3 (BioGRID) [PMID 24332808]; RPN1 (IntAct) [PMID 28877994]; RPN2 (BioGRID) [PMID 36168628]; RPRD1B (IntAct) [PMID 28877994]; RPSA (IntAct) [PMID 28877994]; RRBP1 (IntAct) [PMID 28877994]; RSPRY1 (IntAct) [PMID 28877994]; RUNDC3A (IntAct/BioGRID) [PMID 28514442, 33961781]; SAFB (IntAct) [PMID 28877994]; SDC4 (IntAct) [PMID 28877994]; SEC13 (IntAct) [PMID 28877994]; SEC16A (IntAct/BioGRID) [PMID 26496610]; SEC23A (IntAct) [PMID 28877994]; SEC23B (IntAct) [PMID 28877994]; SEC24C (IntAct) [PMID 28877994]; SEH1L (IntAct) [PMID 28877994]; SEMA7A (IntAct) [PMID 28877994]; SEPHS1 (IntAct) [PMID 28877994].
AP2A1 interacts with SEPTIN2 (IntAct) [PMID 28877994]; SEPTIN7 (IntAct) [PMID 28877994]; SERPINH1 (IntAct) [PMID 28877994]; SET (IntAct) [PMID 28877994]; SETD1A (IntAct) [PMID 28877994]; SF1 (IntAct) [PMID 28877994]; SF3B1 (BioGRID) [PMID 35271311]; SFPQ (IntAct/DIP) [PMID 26751641, 28877994]; SGF29 (IntAct) [PMID 28877994]; SGIP1 (BioGRID) [PMID 33961781]; SGTA (IntAct) [PMID 28877994]; SH3GL1 (IntAct) [PMID 28877994]; SH3KBP1 (IntAct) [PMID 28877994]; SHBG (BIND/BioGRID/HPRD) [PMID 15862967]; SHC1 (IntAct/BioGRID/HPRD) [PMID 11302736, 19380743, 24189400, 28514442, 31980649, 33961781]; SHC2 (BioGRID) [PMID 33961781]; SHKBP1 (IntAct) [PMID 28877994]; SIPA1L3 (IntAct) [PMID 28877994]; SLBP (IntAct) [PMID 28877994]; SLC25A41 (IntAct/BioGRID) [PMID 26186194, 28514442, 33961781]; SLX4 (BioGRID) [PMID 37071664]; SMAD9 (BIND/IntAct/BioGRID/HPRD) [PMID 15231748]; SMAP2 (BioGRID) [PMID 29395067]; SMC2 (DIP) [PMID 26751641]; SMG6 (BioGRID) [PMID 29395067].
AP2A1 interacts with SMG7 (BioGRID) [PMID 29395067]; SMN1 (IntAct) [PMID 28877994]; SMN2 (IntAct) [PMID 28877994]; SMTN (IntAct) [PMID 28877994]; SNAP29 (HPRD) [PMID 11423532]; SNRNP70 (IntAct) [PMID 28877994]; SNW1 (IntAct) [PMID 28877994]; SNX9 (IntAct/BioGRID) [PMID 28514442, 28877994, 33961781]; SORBS1 (IntAct) [PMID 28877994]; SORBS2 (IntAct) [PMID 28877994]; SOST (IntAct/BioGRID) [PMID 28514442, 33961781]; SPATS2L (IntAct/BioGRID) [PMID 30021884]; SPC25 (BioGRID) [PMID 26186194]; SPINT1 (IntAct) [PMID 28877994]; SPTAN1 (IntAct) [PMID 28877994]; SPTBN1 (IntAct) [PMID 28877994]; SQSTM1 (IntAct) [PMID 28877994]; SRC (IntAct) [PMID 28877994]; SRRM2 (IntAct) [PMID 28877994]; SRRT (IntAct) [PMID 28877994]; SRSF3 (DIP) [PMID 26751641]; SSR1 (IntAct) [PMID 28877994]; STAMBP (IntAct/BioGRID) [PMID 28514442, 33961781]; STOML2 (IntAct) [PMID 28877994]; STON2 (IntAct) [PMID 28877994].
AP2A1 interacts with STX6 (BioGRID) [PMID 34079125]; SYNJ1 (BioGRID) [PMID 12057195]; SYNPO (IntAct/BioGRID) [PMID 26496610]; SYT3 (HPRD) [PMID 7791877]; SYT7 (HPRD) [PMID 7791877]; TANK (IntAct/BioGRID) [PMID 30561431]; TBC1D5 (IntAct) [PMID 24603492]; TFRC (BioGRID) [PMID 34709727]; TGOLN2 (IntAct/BioGRID) [PMID 29568061]; TIPARP (BioGRID) [PMID 35439318]; TM9SF1 (HPRD) [PMID 12364336]; TMPO (BioGRID) [PMID 28902428]; TNRC6A (BioGRID) [PMID 29395067]; TNRC6B (BioGRID) [PMID 29395067]; TNRC6C (BioGRID) [PMID 29395067]; TOE1 (IntAct/HPRD) [PMID 16169070]; TOLLIP (BioGRID) [PMID 33545068]; TOP3B (BioGRID) [PMID 35748872]; TRAF2 (BioGRID) [PMID 35831314]; TRAF6 (IntAct) [PMID 17353931]; TRIM25 (BioGRID) [PMID 29117863]; TRIM28 (BioGRID) [PMID 29955894]; TRIM67 (BioGRID) [PMID 36215168]; TXNIP (BioGRID) [PMID 29378950]; UBC (IntAct/BioGRID) [PMID 26496610, 28190767].
AP2A1 interacts with UBQLN2 (BioGRID) [PMID 33277362]; UFL1 (BioGRID) [PMID 32807901]; UQCRB (BioGRID) [PMID 27684187]; USP11 (BioGRID) [PMID 36490346]; UTP25 (BioGRID) [PMID 26472760]; VCAM1 (IntAct/BioGRID) [PMID 19738201, 22623428]; VIRMA (BioGRID) [PMID 29507755]; WNK3 (IntAct/BioGRID) [PMID 32707033]; XPO1 (BioGRID) [PMID 26673895]; XRN2 (DIP) [PMID 26751641]; ZBTB18 (IntAct) [PMID 35800763]; ZBTB3 (BioGRID) [PMID 33961781]; ZBTB46 (IntAct/BioGRID) [PMID 26186194, 28514442, 33961781]; ZCCHC10 (BioGRID) [PMID 33961781]; ZDHHC5 (IntAct) [PMID 31402609]; ZNF746 (BioGRID) [PMID 25315684]; ZRANB1 (BioGRID) [PMID 35944360].
AP2A1 is in a complex with AP2B1 (IntAct) [PMID 10611976, 14681455, 29184887, 31671891]; AP2M1 (IntAct) [PMID 10611976, 14681455, 29184887, 31671891]; AP2S1 (IntAct) [PMID 10611976, 14681455, 29184887, 31671891]; AP3D1 (CORUM) [PMID 24217640]; CACNG2 (CORUM) [PMID 24217640]; CCNB1 (CORUM) [PMID 12775724]; EPN1 (CORUM) [PMID 12775724]; NUMB (CORUM) [PMID 12775724]; RALBP1 (CORUM) [PMID 12775724].